Organism: Homo sapiens
Source: miEAA, NPInter precursor

microRNAs (3):
hsa-mir-107, hsa-mir-29c, hsa-mir-6838

microRNA set: AC012307.3
